pdpn
Homo sapiens, Harmonizome dataset GeneRIF Biological Term Annotations

podoplanin. This gene encodes a type-I integral membrane glycoprotein with diverse distribution in human tissues. The physiological function of this protein may be related to its mucin-type character. The homologous protein in other species has been described as a differentiation antigen and influenza-virus receptor. The specific function of this protein has not been determined but it has been proposed as a marker of lung injury. Alternatively spliced transcript variants encoding different isoforms have been identified. [provided by RefSeq, Jul 2008] (NCBI Entrez Gene Database, 10630)

Set type: biological term
Association: gene-biological term associations from literature-supported statements describing functions of genes
Measurement: association by literature curation

Genes (11):
AKT1 HSPA9 JUN MIR125A PDPN PRKCB PRKCD PTEN RHOA SP1 SP3
